Organism: Homo sapiens
Source: Harmonizome dataset DisGeNET Gene-Disease Associations
Set type: disease
Association: gene-disease associations curated from genetic association studies
Measurement: genetic association by data aggregation from genome-wide association and other genetic association studies

Genes (2648):
TOB1, SOD1, PGAM5, FHL1, GALNT2, BEST1, SOX10, FZD4, FN3KRP, TREM1, RGS6, GGTLC1, EDN1, SERPINA5, SYT4, HMG20A, BRAF, PRSS55, STX16, KIFBP, CHDH, GALR1, KAT2B, TBX15, IL1RN,
APOA4, KLK3, AGTR2, NR1H4, PPP1R3B, PICALM, NOS3, STEEP1, AGRP, ADAM12, HSPA1A, SMAD2, MELK, MLXIP, CRY1, SCLY, IGFBP3, IL4, CETN1, CERS6, F2R, STX8, ASCL1, CHD2, MLH1,
RORC, MT-ATP6, MARK1, NINJ1, GPR83, AHR, MKS1, PRKN, PTPRB, DMD, MARK4, GNAS, CHAF1A, ZNF214, CCN5, IFI30, CSF2, PRKCI, TAC1, FTL, USH2A, AHRR, CYP3A4, KRIT1, CYP27A1,
PDSS1, TNFRSF17, LCE1C, IDO1, FKBP5, MIOX, RNASEL, FGF21, SYNPO, PELI3, PROS1, NRG4, CAST, F3, YWHAG, ALOX15, CRTC1, SLC27A4, PSG5, KLF4, MID2, FOXO1, HGSNAT, SMAD4, TLR8,
ZFP36L1, PTH, DESI1, POMGNT1, NPR1, NOTCH2, ANGPTL3, HUWE1, GCGR, KISS1R, AGTR1, LDLR, ATRN, PRKAR2B, SCARB2, ELOVL6, TRPV4, TRAM1, SPP1, EIF4EBP1, TGFB1, IFNG, CD74, DPYD, TPH1,
PPARG, CPAP, AHI1, ADORA2A, ALPK1, ESRRG, ZNF41, KCP, NOX1, MUC1, NNMT, CSF3, SLC27A6, GOLGA6A, AKR1A1, MAGEE1, SEL1L, TSC1, CNTF, HLA-DRB1, ETV3, CNTN5, GTF3A, MYCL, INTU,
CCL27, COL25A1, FAM3B, INSR, ATP2A3, ING2, COMT, C1QTNF6, CYP1A1, NNT, VKORC1, NRXN3, MST1R, SIRT4, MT-CO2, PLSCR3, CD33, GABPA, DUSP5, BRAP, GCA, PKM, ZNF407, PCSK1N, NABP2,
CYP1B1, TMED7-TICAM2, ALG13, ALOX12, CNGB1, FGF5, SOX6, SUCLA2, ALDH1A1, REEP6, ABHD6, MAPK10, MAP2K3, HDAC3, ADARB1, GPAT3, PPIG, KLF11, GTF2H1, ARID4B, HAP1, ASPG, PLA2G6, BNIP3, MECP2,
DUSP1, RETREG1, CYBA, PLAAT2, STK11, TCERG1L, SCD, MYLIP, UGT1A4, ARSD, FTO, ARX, PNOC, METTL21C, GCK, TRAPPC9, MMP12, COL12A1, A2M, WNT10B, LEP, SNURF, ADCY3, RSRC1, BCAT1,
ZSCAN30, CYP2D7, KLHL7, RTN3, SELE, F5, HDAC4, HTR1B, KDM6B, GTF2I, CLTA, UGT1A3, BRCA2, CD68, PTGS2, CCDC80, GK, THRB, EIF2S3, ARR3, TRPC1, TNFRSF1A, LCE1A, CCR9, USP10,
GLO1, USP17L27, CD79A, PCK2, IL25, USP17L30, ADIPOR2, NR5A1, SLC38A5, ROPN1L, ANKH, MMP3, SLC6A14, SLC24A3, MRGPRX3, C1QTNF3, NR0B2, HOOK2, CRP, ENHO, CDH2, MACROD2, MPO, UCP3, ESR1,
GFRAL, MAPT, NPHP1, SCGN, LIPG, TBL1XR1, SOCS7, ALDH2, MCL1, IRF4, CD24, TBC1D4, ARG2, TRH, NCAN, STING1, DBI, TCEA1, MBD5, IDH3A, SORL1, USP17L29, FADS2, DPP4, KDM6A,
DCDC2, GDF15, DECR1, PTOV1, CCKBR, CASZ1, MTNR1B, BAMBI, CFAP418, PUM1, CERK, PTGES, CRTC2, LBP, RNF41, PROP1, IMMP2L, GLUL, SLC25A19, CLCN7, HTR2A, SPSB1, PTPN6, PCK1, S100A12,
LDB1, NCAM2, PRL, TAL1, F9, KMT2D, FOS, SAG, USP17L25, BCAT2, CHD8, HPR, PRKDC, CRH, ELOVL5, THRSP, SH3KBP1, PTPN2, ATP10A, TNFSF10, CHEK1, TGFB3, TNF, KRAS, TNMD,
ANKRD26, BCL2L11, DAPK2, OTP, GPX4, CNR1, SUGP1, PRDM16, IGFBP2, GDF2, VIP, RPL29, PLOD2, BCAP31, HSD11B2, MGAT2, MDM2, PON3, TLE3, SART3, IL1A, CALD1, NMBR, TXNRD3, PPARD,
NMB, AIP, NEUROG3, RPE65, LY96, CLRN1, VDR, OGA, GSTO1, BAAT, SIRT5, GJA8, ATP7B, ADAMTS13, TRIM32, EML6, HADH, RGMB, EGFR, SEMA3B, CHRNB4, IL6ST, DST, HK2, EXOC4,
TULP1, ARL3, PLIN3, PRMT7, MFAP5, CA5A, CCN2, F11, SLC30A8, TNFSF4, LPIN2, COMMD3-BMI1, CTNND1, XPR1, SLC4A4, PPARGC1B, CARTPT, APOBEC1, PIEZO1, CLOCK, LOC102724560, NCS1, MRGPRX1, HCAR2, NDUFB6,
SELPLG, ZBTB7B, RASA1, GPAM, IMPDH1, CLU, CDKN2A, MMP19, ACCS, ITCH, ATF6, CREB1, SPG7, PIK3R1, CYP17A1, CPN2, GUCY2C, KLK7, AHSG, ITLN1, IKBKE, SERPINF1, PPP2R2A, EMD, LOC101060233,
TRPV1, FLNC, CELF1, SLC5A11, CYP2E1, NRIP1, PRDM2, CXCL10, PAM, RPGR, WNK1, ABCG5, PLXNA3, MAOA, HSPA12A, ID1, FPGT-TNNI3K, FUNDC1, NPY, SLC17A5, PRRX1, SEMA4D, FST, FAM161A, PANX1,
MTR, COL6A3, TLR3, GSK3B, GHR, CSF1R, ZFP36, SERF1B, S100A8, HIF1AN, SLC6A12, CYCS, FLT3, LIMK1, CREB3L4, NDUFAB1, IP6K1, UTRN, ABCG2, MIF, ACADVL, EPAS1, GLI2, H6PD, PIK3CB,
TSHR, SGMS2, POU5F1, SH2B1, ADRB3, PSMD9, ASAH2, ARHGAP24, DAG1, HLA-B, RERE, HGF, ISL1, CEBPD, CCL7, BMAL1, LYPD4, GH1, SERPINA4, NOX3, CYP19A1, VPS13C, STXBP3, CTSS, TFAM,
CEP19, MOB4, CAMP, SLC8A1, GSTT1, CDKAL1, PC, BMP2K, IL10RA, PPP1R15A, SGSM2, CHRM2, CTNNB1, CD44, TFEB, NQO1, SLC22A6, DHRS3, HSPG2, KRT20, BRD7, KAT5, COL6A1, PLIN4, WDHD1,
AHSA1, TAOK3, TCF7L2, LRP1, RRS1, GOT2, ADAMTS1, NAA10, UTS2, SREBF1, GRIN1, IQSEC2, INS, ANGPTL2, PSAT1, TUFM, TFF2, TTC8, CCN4, AP3S2, FGFR3, GHRH, PHACTR1, PLAGL1, LOX,
ITGAX, SDC1, TBPL1, APOD, CUL4B, CMAS, TSPYL5, FETUB, REN, KIR2DL1, SPG11, UTS2R, MYH6, PASK, GALP, CYP4F3, TMEM18, MUSK, DLK1, G6PC1, LCAT, PYGO2, ALMS1, BBS2, AGBL5,
CDH11, CNTN4, FOXM1, DGAT2, HTR1D, PKD1, CD14, BCHE, DLL1, USP17L24, NBR1, FAM13A, XYLT2, RGS2, APC, PEMT, FGF18, NSMF, NFKB1, PPARA, TRPM8, CRABP1, GNA13, NF2, AOC3,
SSTR4, ZNF608, RCBTB1, PON2, MLYCD, TMPRSS15, ALB, SLC6A8, KCNK9, FGF2, MTHFD1, GPR35, YWHAZ, PIK3CD, SYVN1, CEPT1, FGF17, GDI1, APCDD1, ARHGEF6, HS6ST3, ANK2, CCL5, COMP, FSHB,
DOC2B, LMO3, POLD3, PTX3, UBE2O, F2, OGT, CISD2, AMY2B, NAAA, TFAP2B, BECN1, WT1, CYP24A1, HSPA1B, TM7SF2, UCN2, IL18, GUCY2D, CLEC7A, SLC6A2, PPIB, USP17L2, CFB, SPHK1,
SOD3, ADGRV1, EFNB1, HSPB1, SEMA6A, XRCC1, ABCG1, IFNL1, CHPT1, SDC2, MSMO1, GCH1, HACE1, PTGS1, NCOR1, ST6GAL1, OLR1, TNC, OSM, SLC22A1, RPGRIP1L, GCG, CNNM2, TSLP, SLC22A8,
PDE11A, IAPP, CDH13, SELENOW, TMEM97, GPT, RAX2, NSD1, FSCN2, GHRL, PARP9, SLC15A1, UGT1A8, MEGF8, IFNB1, STAT1, ACSL1, WNT5B, MRAP2, OGG1, MAGEE2, RPL11, UGT1A9, PIKFYVE, CDAN1,
EIF2S2, C1QTNF12, SLC2A3, METTL14, UNC5C, LECT2, OSBPL11, PER1, CDX2, C1QBP, GPIHBP1, ELN, AFF4, ALDOB, AIRE, ACSL4, NFATC3, CD69, SPATA7, MFAP2, SLC27A1, COL9A3, PTPRF, HTR2B, TBXA2R,
THBD, IRF1, CHGA, PRKCA, HCAR3, FGG, DNMT3A, PROC, RIPK1, PRDM6, INSIG2, WNT3A, SLC27A2, UCP1, NFATC1, MERTK, KCNJ13, AIM2, IRX5, TRIM13, DUSP6, C5AR1, SYNE2, CNBP, TREM2,
DGKG, ACAT2, BRWD3, BMPR1A, SOCS2, SOST, CPT1C, ZNF169, RPS6KB1, FTSJ1, SERPINA1, SYP, C2CD5, KRT18, APLP2, ERN1, MIP, ZFR2, MAF, EGLN1, KLHL2, PADI4, LPAR2, TP53, SRD5A1,
SLC9A7, CEACAM1, CXCL14, FADS1, CETP, CX3CR1, TEK, CAPNS1, CADM1, HPGDS, RNF19A, PTGDR, NEK2, ANGPT1, PAX5, CCL19, CPS1, MME, SEC16B, CTSH, MAP4K5, GFER, IL13, EPO, GPR12,
ALOX5, CCKAR, SEMA4A, BHMT, DRD1, CLDN10, FCGR3B, HSD11B1, CCL11, PARD3, TBX1, NEUROD1, TNFSF9, CD200, PRCD, IL15, HIF3A, NUDT11, MMP9, CAVIN1, BCS1L, GDF10, CHRNA5, S1PR2, OXTR,
CCK, KSR2, ERBB4, GAL3ST1, APOL1, DENND1A, TNFSF12, DDIT4, CPNE5, TIMP3, C3, TIE1, PRPH2, THY1, TICAM1, RREB1, SMAD6, SAA1, SAT1, SHOX, RND3, CRX, ERMARD, HAUS1, GPD1L,
ERBB2, TPH2, SCARB1, SLC35B4, RAB23, DHX40, PTER, CD48, IGFBP7, KCNE2, SFRP1, DNAJC6, HCRT, TMPRSS2, VKORC1L1, CS, F11R, PNLIP, CNDP2, TAT, ULK4, FABP3, ARRDC3, CCR7, LALBA,
SAA2, DIO2, METAP2, INPP5E, GABRA3, GRP, LIF, PDE6G, MBOAT7, LOC102723407, ETFA, PLTP, OPN1MW2, MTHFR, CCDC77, SYNE1, APLN, SFRP5, PRKG1, PPID, ITPR2, CISH, ESR2, CCL17, LPAR3,
LPAR4, BHLHE40, EHMT1, IMPACT, SOD2, POLE3, SLC12A9, SDS, RGS4, XXYLT1, HAMP, CD1D, FGF23, NLRC4, TNFRSF9, PYY, SFXN1, MOG, POGZ, HIRA, IL38, CEACAM5, TNNI3K, MGLL, RELN,
NES, RFC2, EYS, TMEM43, CLIP2, CSTA, TSPAN7, HNRNPH1, PDCD4, CYP2B6, CFAP61, LPAR5, ESRRB, PLA2G2A, ARNT2, MRPL33, NOB1, MTMR9, DCAF1, RSRC2, SELP, PNKP, CBS, G0S2, GPR84,
CHD7, FGGY, KIR3DL2, PPM1L, CARF, CTNNBL1, CRTC3, PTK2B, PRNP, PLA2G1B, SORBS3, PRDM4, RARRES2, POU3F4, MGAT1, CD47, LGALS12, ACOT11, INSL5, FGB, RAC1, ACP1, SPTA1, OPRD1, APC2,
CASP3, SYPL2, KLB, IFNA13, GRK5, ERFE, MARCHF10, GAD2, PRB1, IL10, COX4I1, MAP4K4, ANPEP, MARK3, ZNF543, LETM1, ABCB1, PLA2G4A, MRGPRX4, WASF2, SLC35G1, FFAR4, STK39, MMP14, TH,
PM20D1, LUM, SLC7A14, APOBR, MGAM, SLC35D3, WASF1, PTPRU, TNKS, AMBP, EGR1, LYPLAL1, IL27, OXER1, IFT88, ACACA, NRF1, CCL2, PMAIP1, OFD1, FBXO3, ARID2, SMPD1, MYOD1, GAPDH,
CRK, PRDX4, ABHD15, CBR1, TNNI3, AMH, MUL1, PHPT1, ZBTB7C, AKAP1, INSIG1, DDT, FAS, SEMA3C, GC, MSTN, ACKR3, SIGLEC12, LRP2, FTSJ3, CRHBP, MDFIC, CDK1, STK33, PRKAB1,
CCAR2, GHSR, PRPF31, RAMP2, KIF7, EPHB2, RCAN1, PTPRE, ERCC4, FCGR2B, GNRH1, MCTP2, NOX4, AMPD1, GAS6, MAP2K6, LAS1L, MED12, CAT, DPYSL4, PRKAA1, SLIT2, CCN1, TAFAZZIN, BRD2,
SDCCAG8, BMP4, GPD1, ABCC8, MYL2, RENBP, HOXB5, NOS1, ORM1, CFAP410, MOB1A, KCNJ5, YY1, ACADM, GAL, F2RL1, ARG1, RPGRIP1, HOXC10, FEZF1, PAEP, F10, CAV1, TCF21, EIF2S1,
RSPO1, ACKR2, ABCA4, KIZ, GJA5, TRIB3, MTOR, CCL14, H2AX, GUCA2B, NCOA3, RBMX, LGR5, KEAP1, PHETA2, NR0B1, PHB1, GJA3, SMO, SPINK1, EXOSC4, GNA12, ECHS1, ROBO4, MSS51,
CTSB, DNM1L, DCC, FOXP1, NUCKS1, NFE2L1, SPINK4, AKR1C3, GFAP, ELAVL2, NRL, IDE, PFKFB3, ITPRID2, NIN, PDK2, MBL2, SMAD3, ADCY5, ADM, POLR1B, CNTN3, TAGLN2, IGF1, TF,
GPER1, LINGO2, GPR151, UGT1A10, NUPR1, SIRT3, UPF3B, SNAI2, GSK3A, APOB, STAT4, RGS14, F13A1, SLC10A1, EIF4E, IL34, LRRN1, ACAN, BIRC2, LIPC, TIMP4, NXPH1, MRPS22, CDK8, ZGLP1,
LEPR, CES1, FN1, SORBS1, LGALS1, WNT4, HLA-DQB1, CXCL11, MYOG, CEBPB, KNG1, PPP1R14A, DNAH8, LRG1, F2RL2, APOA5, FOXP3, LITAF, DPT, ADA2, HLA-DRB3, FOXO3, TOPORS, TRPC3, FAM3A,
DNM3, CP, ABCC11, ARRB2, CXCR6, A1CF, KDM4C, VGF, GRN, PLA2G2E, CLK2, ITGAD, TPD52, ANXA1, ADRA1A, FFAR1, CERS5, MTMR14, APPL2, WWOX, BRS3, KCNAB2, ST13, TWIST1, CD163,
RP2, AIF1, MAS1, NCK1, JAK3, MC3R, ANTXR2, ATP4B, EGF, PLIN1, NR2C2, FERMT2, SIT1, FMO3, QRSL1, ACP3, GNB3, BGLAP, PRKAR1A, TLR2, DGAT1, MAP2K5, PHF2, TWIST2, MYCBP,
OLFM1, SLC2A9, KCNJ18, NBEAL2, LRAT, CD8A, CMA1, ARL2BP, ZZZ3, CAPN3, STAP2, SRSF1, KCNQ1, NLGN2, EHD1, CUX1, CACNA1S, MARCHF1, MCIDAS, PROM1, LY86, LACTB, SETMAR, RRAS, SFPQ,
KLF13, DUSP9, PTPRJ, KCNJ11, ROS1, LPGAT1, FKBP4, LRRN4, IL17RD, CREG1, SULT1E1, CD5L, HS6ST1, FES, TNFRSF11B, MSH6, GSTM1, DLG3, ZNRD2, MYH7, MED13, LTBP3, NLRP6, SGIP1, SIRT6,
REG3A, CXCL16, ADCY8, PARP1, WRN, MT-ND1, MS4A1, PIAS3, GTF2IRD1, PRPF4, SULT2A1, DENR, THBS2, BLVRA, SESN2, CCDC57, DRD5, NPPB, IL1B, TARDBP, DDHD2, FFAR2, PAX4, AGER, ACAD8,
GJC1, CADM2, PPIA, POU3F2, HMOX1, SELENBP1, CPE, SUFU, KCNMA1, HDAC2, ROBO1, PCSK7, ATF4, SLC6A4, BUB1B, TRIM66, GARIN1B, FDXR, BAZ1B, CNGA1, SRY, RIN3, ITPR3, RCAN2, FGF19,
MCHR2, ANOS1, PCSK9, TAF1, LPL, CTRL, CAV2, ANGPTL5, ANXA2, AKAP13, PLG, PHLPP1, SLC22A2, DACH1, CEL, FSHR, RP9, IRF7, PIK3CG, SPPL3, AIMP2, CYB5A, ATP6AP2, ADIPOR1, CEBPA,
AKT1, BBS1, NR1H2, PRMT6, GPR50, NPNT, PLAT, EBP, ENTPD6, HTR6, MAT2B, TBL2, KL, TAS2R38, CDK5, ASPA, OTX2, QPCTL, AKT2, MAPK1, NMU, PRCP, TACR3, THEM4, CYP4F2,
BECN2, FANCB, PERM1, LSR, HPSE, RLBP1, CELF4, VLDLR, LPA, ZBED1, KIR2DS1, ATG5, TLR4, APOM, IL2RB, SLC38A1, RPS19, ITIH5, CPT2, METRN, CYP26B1, PDK1, NEGR1, SFRP4, SPRY4,
TAS2R14, MYDGF, MOGAT2, PDE3A, MBP, SERPINB2, DRD4, DHX38, MAP3K8, RETN, IRX3, ASRGL1, PLA2G7, ASIP, MTCH2, FCGR1A, ROCK1, PTCHD1, CFTR, ASAP1, TRIM24, SELENOP, TTC28, BFAR, PPIF,
GLP1R, NR1I2, CD36, NPHS2, TMEM160, NPVF, ZNF469, SCG3, LILRB1, LNPEP, ENPP2, RGR, GH2, NGF, PREPL, UQCRC2, CCN3, ADRA2B, PRKCZ, GSR, SLC6A3, ARTN, IRAK3, SCN1A, CD81,
CIDEC, ATP5F1B, AQP7, NR3C1, PTGDS, CAPN1, STAT5A, ADH1B, TANK, GLB1, ATPAF1, SCAPER, PAK3, SSTR2, FSCN1, KLF14, FLNA, ASPM, CDHR1, CANT1, EAF2, BBS7, LOC105371045, LTA, SIRT7,
SLC35B2, DDAH2, PEX1, NUDT3, ALOX5AP, GIP, BBS5, FAIM2, SLC27A5, ADAM28, TRA2B, CREM, NPEPPS, CFD, AMACR, HMGCS1, KLRK1, HNF1A, GRK2, APH1A, HHIP, SPX, ABCA1, FOXC2, HMBS,
GNAT3, S100A16, RPAIN, DIO1, THRA, TRIM28, ZNF318, TST, WDTC1, HHEX, VPS26A, CCR5, SGSM3, GP1BB, CRY2, DOCK5, TMPRSS6, SFRP2, INPPL1, WNT7A, ACTN3, IL6, HK1, SAGE1, MFN2,
GNPDA2, KRT31, ELANE, UFD1, TBX3, CPB2, CILP2, USP17L28, CTSC, KLF2, COX8A, TTN, ARL6, RAB11A, AGAP2, SIN3A, TAC3, CBLL2, SNAP29, HCAR1, HELZ2, TMEM26, AMY1B, CCL20, HOXC9,
PSMB6, CAPN10, HMGA2, LRPPRC, KHK, ACACB, STAT3, S100A6, BCAR1, FBN1, WNT5A, SORT1, KCTD15, GGTLC3, COX7C, PLCB2, EP300, PACS1, RIPK3, CISD1, ABO, TRPS1, DGKE, ZBTB16, CFH,
TIMP1, ERCC2, GEM, PLIN2, AVP, RAI1, EDNRB, FDPS, SERPINA12, PFKP, ACE2, TBC1D1, FADD, CXCL8, ZFHX3, NTSR1, IL9, KDM3A, RBFOX1, SLC22A12, PRKCB, ATF3, JPH3, TMTC1, VAV2,
AZGP1, FGF13, CD180, LGALS13, SNED1, P4HB, CSE1L, OIP5, PKHD1, SENP2, LOXL2, IRF5, ARID1A, IDH3B, ICAM3, NCR2, DHRS9, SOAT1, CTLA4, SEPTIN11, PRLH, TMEM67, GPC4, NR1D1, UBE2L6,
GATA2, RBM6, GCKR, FOXA2, KITLG, SLC16A7, PRLHR, CSK, MT2A, ADAMTS5, NRG1, HNF4A, IL23A, SMUG1, MT1B, NR1I3, KDM4B, GABRA6, CEACAM8, CYP1A2, LOC105378803, IFNL3, DCTN6, OLFM4, MC2R,
LHFPL3, EIF2AK2, ROM1, RGMA, USP27X, ERG, CREBBP, MAPK3, RAB21, IL1RAP, NMUR2, SLN, SHC1, APLNR, DOK5, RAB39B, PARP2, OPRM1, P2RX7, ASAP2, SHBG, PDE4D, SELENOS, ENPP1, CYP7A1,
GPX3, SETD2, ATIC, PYCARD, ILK, REG1A, MDK, EDNRA, RPS6KA3, PPP1R3G, IFT27, NFAT5, EIF4EBP2, CAMK2A, SDC3, LAPTM4B, LGR4, FUZ, MZB1, CTF1, ETFDH, OPN1MW, CYP21A2, KCTD7, APOO,
NLRP3, CPN1, KCNK3, SIRT2, CCDC141, NR4A1, PMCH, NRP1, CGRRF1, MTPAP, AQP4, KLRC4-KLRK1, HSPD1, DRD2, LOC102724971, MYD88, TRPM2, CTSK, GPCPD1, TRIB1, PDE5A, C1QTNF7, SPDEF, PDXK, CD40,
NLRP12, ANGPTL8, MAP2K4, SUMO4, FRMPD4, ACSL5, CHCHD5, VEGFA, GUCA2A, PLA2G15, NR4A3, PTPN1, AKT3, UGT1A7, CEP350, TBCE, EGFL6, RDH12, LUC7L3, ACP5, PTPRS, GABPB1, ADRB1, PIWIL4, ANGPTL6,
DHDDS, ADORA2B, CXCR4, IL21, GSTA4, HES1, NCOA2, PEX11A, LY75, PPP1R13L, CCL22, PLB1, TSPAN8, KIR3DL1, PGF, USF1, CMKLR1, XBP1, FOXC1, GSTK1, TAS2R13, GPR55, SIK3, TNFRSF4, FAT2,
CXADR, NR2E3, EDEM1, SHANK3, GJA4, MC1R, CASR, ATN1, MMUT, ADORA3, CRISP2, CXCL1, LPIN1, CYP27B1, SIM1, CHI3L1, ADAM19, FBL, NCF2, FABP2, NPY5R, PROX1, SCG5, VASH1, MAPK7,
NPFFR2, S100B, LIPE, SFTPB, TFF3, GPBAR1, PLD1, MAP3K3, LARP6, CHRNA4, BLK, UGT1A5, PDC, AVPR1A, GNAT2, TBL1X, FGF1, MEST, NT5C2, HOXA5, ATP5F1E, SEC14L2, IL5, MAD2L2, ASPSCR1,
MCTS1, NOG, TIGAR, TIMM44, SNRNP200, BCL2, THRAP3, BBS10, CHTOP, HEXA, KLF15, COL1A1, MSH2, PSENEN, RUBCNL, POSTN, CSPP1, HSPA2, IL22, HSF1, KBTBD11, CXCL5, NDRG4, PTPN11, HESX1,
STAT5B, CLCN4, MBD2, S100A4, PSPC1, MYC, NPTN, APOE, FSTL1, PGC, HYOU1, HTR2C, SEMA3A, FPR2, KIAA1549, CDK6, FDFT1, CXCL12, DUSP22, NNAT, GSTO2, FLRT3, P2RY2, OXCT1, NR1H3,
SIRT1, SH3GL1, CALCR, NR3C2, PAPOLA, SEC16A, SNAP25, AQP9, YAP1, ME1, ZNF711, NHS, DNAJB9, TUSC2, GDF5, KRT7, HID1, AACS, ADNP, LGALS3, GLI1, SLC39A13, VIM, MVP, NUP62,
IRF3, SOCS3, NPY1R, PCSK1, PTBP2, OMG, CASP1, BID, ADCYAP1, MARCHF8, THEMIS, NAP1L5, CXCR3, HOXB3, FLII, CERKL, SPRED2, REM1, BBS4, BAG3, MAGEL2, AGFG1, CASP8, GORASP2, SLC2A2,
CAPN5, CALCA, RAP1B, MAP3K5, HSPA5, PIAS1, SULT1A1, BMAL2, MSN, FLT1, LRRFIP1, ABCC5, ANKK1, CLCN3, C1QTNF1, AS3MT, ZNF408, PNPLA1, FABP4, ZNF81, ATM, FGL1, FLAD1, NPPA, ZNF365,
APRT, EBF2, GLP2R, ZFPM2, CLN3, APOA1, RYR2, STEAP4, AURKB, CAPN2, AMY1C, HSP90AA1, HTR3A, RASA2, PROKR2, BIRC3, LRP1B, IFI27, GPR42, ACVR1, OR10A4, CDK4, PLEK, GSTP1, NANS,
WDPCP, NPY4R, CAMKK2, GJA1, CCND1, TCOF1, PRRC2A, CA3, ACTB, TTR, CEP290, AIDA, DOCK2, STS, RTL1, CD248, PROK2, PHF6, WNT1, WTAP, NOS2, ZNF385B, ENTPD1, IRS1, HOXD13,
ARHGAP21, APMAP, ATP8B3, TYRP1, CDKN2B, NCK2, MMP1, PRPF8, FLVCR1, CCDC171, IL33, AGT, POC5, HIF1A, TYRO3, PRKAA2, CALR, ZGPAT, ITGAM, HMGB2, RABEP2, MMD, SORCS1, FGF10, PDAP1,
SFTPD, ULK1, MMP2, CDKN1A, KMT2B, ATP2A2, UBL5, TNFSF12-TNFSF13, GDF11, ANGPTL4, CARD9, ADAM11, HNRNPA1, HAS2, SERF1A, FFAR3, MTRR, PDCD1, MCHR1, CRYBG1, CCL8, FYN, IMPG2, ADIPOQ, LMNA,
MTIF3, OPN1SW, SST, BMP2, ARHGEF18, MCU, SLC30A10, ATP5F1A, FZD5, TRIM69, MOK, RABGEF1, MAK, G6PD, CA4, MAPKAPK5, SGK1, B4GALT5, MKRN1, SNCG, ARL13B, ARL15, IFT74, GGT1, E2F1,
METRNL, HDAC6, IARS1, MAP3K7, PNPLA2, GLRA3, GOLGB1, GNAQ, AAAS, ZNF513, RBP4, BMS1, ADA, DNMT1, WAS, NPC1, APOC3, AKR1C2, PVALB, CYP2C9, TGFBR2, BBIP1, CYP2A6, CCL18, VPS13B,
SMARCA2, PID1, RLN3, FGF8, RBP3, TAPT1, DDI2, VCAM1, VSIG4, PRRT2, CCR2, GLDC, CALCRL, CDKN1B, MAGEC3, GPR119, ANXA6, HJV, WDR11, CORT, HNF1B, MAPK9, PREP, PAX6, BGN,
SREBF2, C3AR1, NEIL1, SLC33A1, TERF1, IL1RAPL1, SQSTM1, PCARE, ADRB2, PLAG1, RAMP3, ETV5, THADA, CXCL2, OSCP1, PDE4B, RAPGEF5, NTS, TCN2, UCP2, TNFSF14, TRPM5, ID3, CCHCR1, PLXNA1,
BMI1, PRPF3, KHDRBS1, PSD3, GPRC5B, VEGFC, TUB, TSC22D3, APPL1, IGF1R, PTPN22, GABRD, GUCA1B, LIPA, MLH3, RAB4B, PEG3, TFRC, TNFRSF1B, ENPEP, PHIP, S100A7, SEC24C, UCN3, ADRA2A,
CCL28, NR4A2, XRN1, BAD, CFAP97, ARVCF, IRF6, MC5R, SKI, TKTL1, POLDIP2, EZH2, WASF3, NDN, SCRN2, XDH, IRS2, RAP1A, PDE3B, TBL1Y, MAOB, SOX3, NPY2R, PIK3CA, HCFC1,
BDNF, MTMR11, IL17A, LOC102724197, MAPK8, MMP15, ADORA1, LEPROT, LCT, ST3GAL2, FOXO6, TMED7, PON1, CCNE1, ENO2, DMRTA1, MLXIPL, CTSL, FASN, GFI1, PRDX3, THSD7A, TBK1, MRPS30, ATXN2,
ALOXE3, DDIT3, PPP2R5C, DEAF1, CPT1B, PINK1, FAT1, POC1A, HAVCR1, SLC2A1, IGF2, CEP43, VWF, GRK4, PNPLA6, CYBB, PER3, IL32, PITX3, PCNA, CCDC28B, ATG16L1, RXFP3, IL1R1, REEP5,
PRG4, MYT1L, MLKL, PER2, HSPA14, LEAP2, CHRNA2, SLC38A2, PAQR3, NFYA, LCN2, PRKCH, EIF6, MC4R, TP73, ANGPTL7, TAAR1, MFRP, SUCLG2, HORMAD1, RUNX1T1, BCL2A1, AVPR1B, SOX2, SPI1,
NHLH2, NPC1L1, HSPA4, ATRX, SNRNP70, CYP2D6, ZNF423, GIPR, PRKAG2, MAGED1, SLC5A2, SPARC, CD38, PTEN, PPY, TLR5, GLS2, LHX3, RBMS1, GAS7, USP19, PLIN5, SEMA3G, IGF2BP2, UGT1A6,
KCNH2, S100A9, TNFSF13B, CRMP1, LY75-CD302, COL4A1, PLAU, SLC35A1, LAMB3, RP1, PDK4, TNFRSF25, AMD1, IKBKB, USP8, GDF3, ACSS2, MYH9, ACHE, STC1, SLC9A3, RNF216, HDAC11, GRB14, TFDP1,
PIN1, GPX1, ABCC6, DBP, SLC25A3, ITGB6, CYP2W1, GAB2, PNPLA3, IFNGR1, ABHD5, APP, IFT140, FGFR1, ACE, NEFL, IGF2R, MOGS, HSD17B1, ALDH1L1, RAB18, SMARCB1, PTCH1, POMC, P2RY11,
PECAM1, PRPF6, IQCK, HRH3, IFT172, JCAD, IL16, ARSA, NISCH, CCR6, PIM1, HFE, DCXR, CNKSR2, MAF1, ATP5F1D, PSEN1, NTRK2, BCL6, P2RY12, GATA4, CREBRF, RMC1, VPS51, CRHR2,
ADCY9, IGFALS, SI, NCF1, SLC2A4, CAD, PDE6B, KIDINS220, STAU1, MEFV, DCTN4, HOPX, ALPL, BDKRB2, CHRNA3, TXNRD2, C1QTNF5, BBS9, RNASE2, TNFRSF12A, ECT2, NPPC, CIDEA, CRB1, OTC,
GLRX, SOCS1, TRAF6, HMGB1, LRP5, AMY2A, GPR39, MRC1, RUNX1, MFSD2A, LRRC8A, PGR, APOC1, REPIN1, NOCT, SLCO6A1, LZTFL1, NOD2, ADCY10, IL37, MSC, PDGFB, RPTOR, SLC12A3, MT-CYB,
CD274, CITED2, UCN, SLC2A12, SGMS1, ANGPT2, HADHA, DNAJC27, SLC37A4, CES2, METTL3, MKKS, IL6R, USP17L26, TM6SF2, CYP11A1, KISS1, INSRR, NCOR2, NEDD4L, TSPAN31, SRC, GFPT1, ADM2, UROD,
NAMPT, FNDC5, TOMM40, SUV39H1, IL2, TADA2A, TLR10, GEMIN5, RHOA, GPRC6A, ESRRA, SPTBN1, TSPO, BMPR2, JAK2, CHST3, UGT1A1, SPZ1, CHIT1, TERF2IP, DSPP, AKR1B1, GABRA2, AMY1A, FAAH,
RAPSN, LAT2, MGAT3, DAPK3, ATP10D, SIK2, LGR6, ADAM17, AR, FCGR3A, C1QL3, ARL6IP5, ICAM1, CST3, PLK1, RHO, LMF1, TAFA5, PRKCD, PTPRC, SLC5A1, UBE3A, PPARGC1A, SNCA, CDC42,
CCL4, SFTPA1, CPT1A, WDR26, SERPINA6, SLC22A3, SLC2A5, CAND2, LONP1, JAKMIP3, GPS2, HP, JMJD1C, DEFB1, SUCNR1, SLC9A6, MCAT, GRAP2, SEPTIN9, IGFBP1, NRXN1, NCAM1, SLC19A1, SLC5A5, SEMA3E,
NCOA1, ACLY, SLC45A2, RPL10, GNRHR, NUCB2, IFNA1, POTEF, ALDH6A1, CNDP1, COPA, SLC16A1, USP9X, ACVR1C, SULF2, ITGB2, CX3CL1, APOA2, PDX1, MMRN1, CCL3, WFS1, NFE2L2, MFAP1, KLF7,
TNFSF11, POLG, RAPGEF3, MAP9, ARID5A, SLPI, MAPK14, NBEAL1, CMIP, SPAG8, VPS35, FARS2, SPRY1, MBOAT4, RAPGEF4, SNRPN, DCP1B, CD59, PRDX5, DCN, PRKD1, BACE1, SERPINE1, MTTP, PTGES2,
DACT1, EIF2AK4, AGPAT2, PLA2G5, BRCA1, THBS1, TICAM2, SPHK2, ASAH1, SCN10A, TYK2, GPAT4, ACSM3, C1QTNF9, KRT16, BBS12, PCDH9, DICER1, GALE, PDE6A, RFX7, MSRA, RBM45

Set: Obesity
An eating-related disorder in which excess body fat has accumulated to such an extent that health may be negatively affected. It is commonly defined as a body mass index (weight divided by height squared) of 30 kg/m2 or higher.. A status with BODY WEIGHT that is grossly above the acceptable or desirable weight, usually due to accumulation of excess FATS in the body. The standards may vary with age, sex, genetic or cultural background. In the BODY MASS INDEX, a BMI greater than 30.0 kg/m2 is considered obese, and a BMI greater than 40.0 kg/m2 is considered morbidly obese (MORBID OBESITY). (Experimental Factor Ontology, EFO_0001073)
Link: https://www.disgenet.org/browser/0/1/0/C1832250
